mitotic chromosome movement towards spindle pole
Danio rerio, ZFIN single-gene phenotypes, by affected structure or process

The cell cycle process in which the directed movement of chromosomes from the center of the spindle towards the spindle poles occurs. This mediates by the shortening of microtubules attached to the chromosomes, during mitosis.

Identifier: GO:0007079
Synonyms: chromosome migration to spindle pole during mitosis; chromosome movement towards spindle pole during mitosis; mitotic chromosome movement to spindle pole; mitotic sister chromosome movement towards spindle pole; sister chromosome movement towards spindle pole during mitosis
Parent terms: is a chromosome movement towards spindle pole; is a mitotic cell cycle process; part of mitotic sister chromatid segregation
Aspect: biological process

Genes whose perturbation gives this phenotype (2):
- cenpt (centromere protein T): (disrupted) kca66Tg; kca6Tg + MO3-cenpt ZDB-PUB-171212-11
- stil (STIL centriolar assembly protein): (disrupted) stil<cz65/cz65> (AB) ZDB-PUB-070629-19; (disrupted) stil<cz299/cz299> (AB) ZDB-PUB-070629-19
